# ESR1-22446102-UTERUS-MOUSE

Organism: Mus musculus (genes given as human orthologs)
Source: Harmonizome dataset ChEA Transcription Factor Targets 2022
Set type: transcription factor
Association: target gene-transcription factor associations from low-throughput or high-throughput transcription factor functional studies
Measurement: association by data aggregation

Genes (1183):
AFAP1L2, PDZRN3, TRIM52, PDE7B, FOXE1, FNTB, IQSEC3, RALGPS2, GPRC5C, DUSP26, EDA2R, FNBP1, OLFML1, ATP2B4, DSCAM, CDON, PPP2R5C, TXLNB, EGR2, NUAK1, MEX3C, RALY, MARK2, BFSP1, HIF1A,
HUNK, ADAMTSL3, EPM2A, KLF3, UTRN, GALNT7, ANGPT4, E2F3, LRCH1, UTS2, MRPL22, UST, P2RX4, GPR149, LIMA1, GLIS1, GPR83, FMNL2, RCAN1, KIFC3, EMB, RSAD2, ADD3, RBMS1, OXTR,
FRG1, CLIC4, FOSL2, RUSC2, STAMBPL1, ANXA5, XPNPEP1, UGT1A10, SLC27A2, TOP2B, FCER1G, PMCH, USP24, ACTB, CASP7, SCNN1B, COL8A2, ATP8B1, CLDN23, HAND2, PLD1, DENND2A, COL6A1, CALML4, NOG,
CLPX, RGS3, MICAL3, SCARB1, BMP2K, NEGR1, RTN4, GATA1, CMKLR1, GAL3ST4, RGMA, DENND4C, PTPN22, MYT1L, IGFBP7, DYNLRB2, FBN2, PTPRD, HMGCL, CHRM3, GAB2, HDAC4, PLSCR1, CYP27A1, BACE2,
CNKSR2, PPP1R12B, KCNK2, SH3PXD2A, ELN, HSPA12B, SEC13, PAK2, KLKB1, NFE2L2, TOB1, STXBP6, WDR81, RAP2B, AMOTL2, NCOR2, CREB1, MTHFD1L, LSM14A, PGR, PLCE1, PADI1, MAML3, SYNPO, B3GAT1,
IL6ST, RNF7, PREP, MAGI1, CCDC42, NUDT7, TRAM2, GPX3, ZCCHC10, FYN, KCNT2, PTK7, IGF2BP1, SREBF1, PIGP, SIPA1L3, PTGFR, SERBP1, VPS37B, SPRY2, PDE8B, SLC30A5, MGMT, PGM5, RPH3AL,
CEL, CAMK2D, MICAL2, HS3ST3A1, CDCP2, TG, SCUBE1, SLC38A1, PLEKHH2, ADAMTSL1, NEDD4L, FSTL4, PTPRF, ISOC1, LRPPRC, MARK1, PRDM2, AP3S2, TMTC2, AKAP13, ARFGAP3, ARMC2, PRDM1, HNF4A, NUP210,
MTA1, IFNAR2, ANXA2, DDHD1, CXCL12, IL17RA, MICALL1, ADAMTS19, DUSP23, BMP7, QTGAL, ID4, TRERF1, HPGD, RYR3, ANKRD55, GPHN, CRTC3, ELMO1, IRF4, GNG2, FLRT2, PEX26, SMYD3, SIPA1L1,
DPYSL3, TMEM50B, SVIL, PPIB, RRAS2, TNR, TM4SF5, TSHZ2, CDH11, GALNT11, ESR1, ITPR1, RERE, CAPN13, GREB1, EDN1, ADH7, MFN1, PSEN2, LIFR, TSPYL1, GPX4, ITFG2, RSPO3, RNASE11,
ANXA3, NPLOC4, STK35, IGF1, EFCAB3, PDCD1LG2, TM9SF2, SNN, ABCC3, MLPH, ODF1, ZSWIM2, AFF3, FEZ2, ITM2C, ECE1, ARHGEF3, IGSF10, SKAP2, DOCK7, SUCLG2, DLGAP1, SPTY2D1, SRGAP3, GSE1,
VCL, LPP, MED13L, MYCBPAP, DACT2, CASZ1, CDH5, PFKFB3, FOXO1, TBC1D4, ITGA2, SLC16A10, ABL1, ETFB, RABGEF1, FN1, ADCY2, SORD, PLA2G6, KCNMB1, FNDC3B, THADA, COL4A6, BCL6, NXPH3,
KRT8, TTC27, SYNJ2, OTOS, DNAJC15, GALK2, B4GALT5, PTOV1, COL3A1, RFTN1, SLC25A26, UBB, COL23A1, CD320, THSD4, TCF23, IFNK, PRELP, DGKD, GLI2, CPSF6, SLC35F1, GPRC5D, SNCAIP, KDM5A,
RABEP1, INHBB, TMEM144, CACNA2D3, TACC2, CTR9, GAS7, VCPIP1, NMUR2, MCTP2, SYT1, PRKAR2A, ARHGAP18, RPS6KA3, RGL1, AGTR2, KATNAL1, GBE1, NFATC2, MAP2K6, AP3B1, PDE3A, MYH10, PRF1, ATG4C,
IGSF8, SALL1, SLC6A2, SMOC1, SYTL5, HERC1, SGIP1, PGF, CARD11, FXN, GPM6B, NEK9, PROM1, NRG1, NEK7, SRP9, YPEL2, LRP1, STAC2, SERPINB8, SPSB1, LOXL2, NLN, THRB, RFC5,
TBC1D22A, LRP4, DHRS7, TANC1, CCL13, FBXW8, TLL1, DHX8, LGALS13, TMOD1, PAPPA2, ST3GAL5, PCOLCE2, STAT5B, CBX2, SLC27A6, TNKS2, CSNK1G2, SSBP1, DHCR24, POPDC3, IFT122, LAPTM4A, TRAF3IP2, LHFPL2,
FHIT, ST3GAL3, GAS2, SLCO2B1, DYM, CDH13, EGFR, CABIN1, PRKCE, PANK2, JAG1, PIK3CB, HOMER1, CRYL1, EGR3, PITX2, SH3BP4, LRRC52, ACTN1, MRC2, MITF, BTG1, SF3B1, SFRP1, CDKN2B,
PRICKLE1, COL15A1, MAST4, MYH9, CACNA2D2, DDO, APCDD1, AFAP1, ERC1, APTX, MED4, SNX3, TMT1A, PDE10A, UBE2V1, BMF, DCUN1D4, PRKCZ, PAG1, KDR, CDKN2AIP, PLCL1, GREM2, SLC7A1, DYNLL1,
GPR39, GADD45A, FGF9, WWP2, TOM1L2, RASGRF1, ZBTB20, ADH4, CASP8, ANKRD50, SEC24B, LMOD3, TNS3, PARP8, MFGE8, RNF182, RASGEF1B, MAF, EGFLAM, PLEKHA7, PLXNC1, FLVCR2, TWSG1, COL6A2, MYO3A,
KCNE4, SMAD7, COPS8, NTF3, LONP2, APPBP2, ZFHX3, PDE11A, PGRMC2, APBB2, KCTD3, EDNRB, AK2, GTF2IRD2, PALLD, ASGR2, KALRN, CPLX2, CHST11, SRGN, IGSF3, RBMS3, OPCML, ISLR, SCML4,
TECTA, BCL9, PRRG1, RBM25, PLEKHA5, CACNA2D1, ELP3, PROK2, NTN1, KSR1, KCNQ5, FOXB1, NPAS2, SMOC2, IPO13, ARHGEF17, COL6A3, PDE4D, CDKAL1, FRMD4B, DAPK1, FBXL7, NRIP1, FNDC1, SLC28A3,
TNIP3, CAV2, ST3GAL1, RNF144A, HDAC8, FOXJ3, DNAJC11, DYRK2, RAB31, SH3BP5, ATP12A, STAT3, SH3BGRL, DAP, LRRC17, ECM2, SLC25A12, MYO1E, KLC1, CARD10, TOMM40L, STK24, TBX3, MED12L, TYW1,
LYN, NHS, TIMP3, TRIP4, BCL2, ARHGEF10L, MOXD1, GALM, FLNB, HOXD8, ACOXL, OLFML2A, LONRF1, EML1, C1QTNF3, BBOX1, BTBD3, RPS23, USP36, SFXN1, ANPEP, SEMA6A, IL17D, SMAD5, THBS4,
CACNA1D, CXCL9, TGFBR3, KIRREL3, IGF2R, SLC25A33, CDC14A, LEMD1, PCSK5, SYTL2, DST, MUSK, ACTN4, AAK1, SLC29A1, NFIL3, HSD11B2, POLR2E, ITGB5, PPP2R5A, HMGN3, PAWR, SLC7A8, XPR1, LRIG3,
ADAM19, JAZF1, CSMD1, HIVEP1, KLF10, P2RY14, GNPNAT1, SNED1, CD83, GLCE, LRTM1, KCNH2, NFKBIA, CPXM2, TLE3, GRAMD1B, LDB2, ACAD8, ANKRD44, GPRIN3, SLC44A3, SPTLC1, HMBOX1, PJA2, FBXO32,
BBC3, BMP4, LYST, ZNRF1, STC1, COL6A5, AHNAK, GPR157, PHF21B, KLF2, MEGF11, SCARB2, SERTAD2, GATAD2B, RCAN2, CCDC83, HS3ST6, MAMDC2, RORA, MRPL19, PLEKHG3, COX6C, HSF2, LITAF, BMPER,
EDNRA, PSMA1, TIAM2, COLEC10, GLRB, COMMD10, RBPMS, MEIS1, PRRX1, ITGA9, CDKN1A, MAPKAPK2, ACACA, MBL2, SPON1, PRKCA, PTK2B, RARA, PRLR, ENPP2, ADAMDEC1, NAGLU, DRC2, MTNR1B, OAF,
MC2R, AFF1, KIF3B, ABCA4, SERPINE2, KRR1, TEF, LSM4, PANK3, FSTL1, MBNL2, DNM3, ARG1, FZD8, NHEJ1, IL12B, CCL15, SSH1, EIF2S2, AUTS2, PLEKHA8P1, CYP1B1, IMMP2L, RAB6B, BICC1,
COL4A2, SFI1, CLDN14, MR1, ADIPOR2, IRF8, ANGPTL4, SEMA5A, HOXC6, CCDC68, FCGRT, AK5, GULP1, F11R, LRIG1, ADAMTS18, RAB30, ATP2B1, CNTNAP1, ZC3H7B, TBL1X, EPC1, PSMD7, SEMA3C, NXN,
MDFIC, LAX1, SOX11, ABHD12, NFKB1, MPPED1, SMOX, ANXA11, GNE, ADAMTS2, ATG7, TPST1, SLC44A1, KCNA1, RASEF, DHX16, LUM, BLNK, CUBN, DCDC2, MRPL33, MPDZ, AEBP1, FAIM, PTPRG,
DRD3, WHRN, MORN3, SLC25A42, NT5C1B, PTPN14, MYH13, GPR156, MMD, MAP3K7, SPOCK1, CD82, QPCT, BNC2, CTTNBP2NL, ENO1, PHACTR1, ULK4, PDK4, SLC12A8, ZFP36L1, TMCC3, TCF21, PADI2, CDH12,
RS1, HHAT, GCLC, FOS, GDF10, PLSCR4, NAV1, ELL, ELL2, SLC22A1, CLEC14A, TMPRSS2, COL8A1, MASTL, NID2, GLI3, ANK3, SMARCA2, ANTXR2, ROR2, MMP19, PCCA, PSD2, MYO5B, MBNL1,
VTCN1, SRGAP1, SMARCA4, FRZB, RPS27L, EML4, TGFB2, CAMK1G, ADAMTS3, RHBDD1, ADAMTS5, PTPRS, RFX3, RB1, FBLN2, PKN1, POSTN, FMNL1, CTLA4, PITPNB, CHST9, GFRA1, IL33, TGM5, MGAT5,
TCF12, PRKAG2, PARD3, PLEKHG1, SLC16A2, LEP, UVRAG, PPP1R12A, ADAM12, FXYD6, FOXP1, PAPSS1, DPF3, BCAS3, GYPC, STEAP3, ANKFN1, SMARCD3, PKNOX2, KRAS, SPPL2B, LRRC61, COL4A4, ME3, SDK1,
STK39, PABPC1, PON1, PNOC, TTC14, ONECUT3, BARX2, ZBTB7C, RXFP2, CNTN2, TLN2, CCDC63, ATP8A1, LAPTM4B, LRRC49, PRKAR2B, MYO16, SGMS1, PARP16, KPNA2, SLCO2A1, LEPR, ROBO2, EMILIN2, GLIS3,
SPN, NDUFS2, PITRM1, STAG1, WNT9B, RET, TMEM86A, LRCH3, HMGCLL1, BST2, LBH, MYF6, KCNMA1, EPB41L2, WSCD2, RAB43, MRPS22, HTR2A, CAPN5, SMG6, PARVA, ROCK2, SLC25A30, SNAPC3, TCF7L2,
ADCY5, SPOP, EMCN, HIBADH, HES1, AKAP7, FOXK1, LGR6, TUSC1, KRT86, ENG, GPD2, RAPGEF4, RNF144B, SCGB1A1, PCP4L1, PTPRU, CSF2RA, TRIM32, MRPS18A, FHL2, CD180, SLC7A14, JPH4, TAGAP,
CAPN8, GOT1, ILF3, SLC25A13, CLMN, SYNE1, SHPRH, LEF1, PPP1R2, PPP1R3C, ABCA7, TSGA13, HIVEP2, ANKRD28, IL1R2, RASSF5, PTBP2, CLSTN1, NME1, ZFPM1, TMEM106B, FMOD, CNTN1, RBPJ, GARS1,
SEMA3F, ID3, NLRP6, GRIA4, BCAR3, SLC35F3, TUBA1C, BCL7B, STK3, TTLL2, MEGF9, MAP3K5, TMCO4, RASSF8, JARID2, CORO2B, IL1R1, EEIG2, IRAK2, SH3GL2, RMND5B, HMCN2, PTPRM, TEAD2, SS18,
RHOB, PTBP1, PI15, PRPS2, SASH1, LY86, ZMAT4, KLHL26, DYNC1I1, NELL1, FBXO7, CASR, FAIM2, SYT6, ZC3HC1, CD86, USP1, TNFSF10, DDAH1, B3GALT1, GSX1, ACSL5, LIMS1, NAV3, F2R,
LAMA4, SLC38A12, KCNG4, PPFIBP1, ABR, ENAH, ACADM, ACVR2A, PHC2, ARHGAP28, C1QTNF7, GNA14, SLC33A1, MYO5C, AMPD3, NRAP, SLC26A7, EYA2, PPM1H, FGD4, DCN, ARID1B, SH3GL1, BAIAP2L1, VLDLR,
PTGES, PBX1, TWIST2, SORCS2, DPP6, CREBL2, RHOBTB1, FGF2, DNER, ZFAND3, SC5D, LNX1, DGUOK, ALG14, TIPE3, PRIMA1, SEC24D, TEAD1, CCNI, LRFN2, UBL3, MBD3L2, FARP1, POLR3B, RAI2,
DHX40, ZP1, KIF5C, SMPD3, NLRP3, THOC2, ROR1, TBCE, SLC7A11, RSPO1, IGFBP3, TACC1, CNR1, EXOC4, SLC24A3, SNX24, TRPS1, RECK, ITGB1, ARHGAP20, FAHD2A, ZNRF2, TRPM2, ARSG, LIMD1,
MYOCD, CDRT4, ART3, LUZP1, SPRED1, CTDSPL, CDKN3, RARB, SMTN, RXFP1, RASA3, UROC1, DMGDH, CCDC80, SPRED2, SULF2, PTGFRN, BAHCC1, OGN, CALD1, LTBP1, SFTPB, CDC7, MEF2C, LYPLAL1,
ID2, KIFAP3, GAS6, SSR3, MYOT, PRSS23, OPA3, TEC, ZBTB40, ABLIM1, CNGB3, CSF3, CNN3, MTSS1, KCTD4, ALCAM, DCLK1, PTPN1, ANGEL1, SLC35C1, DXO, TNS1, RBBP8, RYR2, EVL,
NCOA2, ENPP6, THBS2, BANP, SENP6, SLC8A1, SLCO5A1, PRPF6, A1BG, NCOA7, RAMP2, SLC13A4, SLC31A1, PELI2, PKIG, ITGB3, SCARA5, NVL, SOX5, GPR22, UBE4B, SLC7A10, IKZF2, GEMIN5, NKD2,
CLDN10, SLC45A1, GUCA2B, WT1, TSPAN3, NR3C1, NT5M, VPS13B, CRTC1, STARD13, GDF5, CGNL1, FNDC3A, TCF4, TFAM, AKR1B1, UGP2, HTRA1, KRT78, SETBP1, TGFA, ZEB2, TMEM174, RGS6, ZDHHC1,
JAK2, CRMP1, GRIK4, HBEGF, MYO6, RAP1GAP, PLEKHA2, NSMCE1, MYRIP, TOP1, TNFSF15, LAMA5, THBD, ARID2, BTBD10, A4GALT, PPCDC, ERLIN2, TACR1, NEK10, MAP2K4, GFOD1, UBTD2, ATP6V0C, PXK,
CCDC69, NRXN3, EGFL6, RPS3, NBEA, FABP9, CHMP1A, TCOF1

Study: PMID:22446102
